# kinetochore adaptor activity

Organism: Schizosaccharomyces pombe
Source: Gene Ontology annotations
Aspect: molecular function
Evidence codes: EXP inferred from experiment; IBA biological aspect of ancestor; IMP mutant phenotype; IPI physical interaction

The binding activity of a protein that brings the kinetochore and another molecule into contact, permitting those molecules to function in a coordinated way.

Genes annotated directly (6):
- cnp3 (centromere protein): enables, EXP (has input moa1) PMID:16325576; IPI with csm1 (happens during meiosis I cell cycle phase; has input csm1; part of kinetochore assembly) PMID:19758558; IPI with csm1 (happens during mitotic cell cycle phase; has input fta1; part of kinetochore assembly) PMID:19758558; IPI with moa1 (happens during meiosis I cell cycle phase; has input moa1; part of kinetochore assembly) PMID:19758558; 2 more
- mad1 (mitotic spindle checkpoint protein Mad1): enables, IPI with mad2 (has input mad2; part of mitotic spindle assembly checkpoint signaling) PMID:24477934; IBA
- moa1 (meikin): enables, IPI with plo1 (has input plo1) PMID:25533956; EXP (happens during meiotic anaphase I; has input plo1; part of meiotic centromeric cohesion protection in anaphase I) PMID:28497540; EXP (happens during meiotic anaphase I; has input plo1; part of meiotic centromeric cohesion protection in anaphase I) PMID:33888556
- ndc80 (protein Ndc80): enables, EXP (has input alp7; part of attachment of mitotic spindle microtubules to kinetochore) PMID:23427262; IMP (has input mph1) PMID:26900649
- nuf2 (protein Nuf2): enables, IPI with alp7 (has input PR:000050515; occurs in kinetochore; part of meiotic centromere clustering) PMID:23770679
- spc7 (outer kinetochore KNL network protein, KNL-1 family member, blinkin, Spc7): enables, IPI with bub1 (happens during meiotic anaphase I; has input bub1; part of meiotic centromeric cohesion protection in anaphase I) PMID:28497540; IBA

Identifier: GO:0140483
Parent terms: is a protein-macromolecule adaptor activity
